Gene list: CDK6
Species: Homo sapiens
Database: Harmonizome dataset PhosphoSitePlus Substrates of Kinases
Description: cyclin-dependent kinase 6. The protein encoded by this gene is a member of the cyclin-dependent protein kinase (CDK) family. CDK family members are highly similar to the gene products of Saccharomyces cerevisiae cdc28, and Schizosaccharomyces pombe cdc2, and are known to be important regulators of cell cycle progression. This kinase is a catalytic subunit of the protein kinase complex that is important for cell cycle G1 phase progression and G1/S transition. The activity of this kinase first appears in mid-G1 phase, which is controlled by the regulatory subunits including D-type cyclins and members of INK4 family of CDK inhibitors. This kinase, as well as CDK4, has been shown to phosphorylate, and thus regulate the activity of, tumor suppressor protein Rb. Expression of this gene is up-regulated in some types of cancer. Multiple alternatively spliced variants, encoding the same protein, have been identified. [provided by RefSeq, Nov 2009] (NCBI Entrez Gene Database, 1021)
Link: http://www.ncbi.nlm.nih.gov/gene/1021
Set type: kinase
Association: substrate-kinase associations from low-throughput or high-throughput phosphoproteomics data
Measurement: association by data aggregation

Genes (9):
- CELF1 (CUGBP Elav-like family member 1)
- CDKN1A (cyclin dependent kinase inhibitor 1A)
- CEBPA (CCAAT enhancer binding protein alpha)
- NPM1 (nucleophosmin 1)
- RBL2 (RB transcriptional corepressor like 2)
- RUNX1 (RUNX family transcription factor 1)
- FOXM1 (forkhead box M1)
- CDKN1B (cyclin dependent kinase inhibitor 1B)
- RB1 (RB transcriptional corepressor 1)
